GO term: removal of superoxide radicals
Species: Gallus gallus
Database: Gene Ontology annotations
Description: Any process, acting at the cellular level, involved in removing superoxide radicals (O2-) from a cell or organism, e.g. by conversion to dioxygen (O2) and hydrogen peroxide (H2O2).
Identifier: GO:0019430
Synonyms: cellular detoxification of superoxide radicals; removal of O2-; removal of oxygen free radicals
Parent terms: is a superoxide metabolic process; is a cellular oxidant detoxification; part of cellular response to superoxide
Aspect: biological process
Evidence codes: IBA biological aspect of ancestor; IEA electronic annotation; ISS sequence or structural similarity

Genes annotated directly (4):
- CCS (copper chaperone for superoxide dismutase): involved in, IBA
- MB (myoglobin): involved in, ISS; IBA; IEA
- PRDX1 (peroxiredoxin 1): involved in, IBA
- SOD1 (superoxide dismutase 1, soluble): involved in, IEA; IBA

Genes annotated directly: involved in, IEA (8):
PARK7, NQO1, SOD3, GBE, APOA4, CYGB, SOD2, NOS3
